Organism: Homo sapiens
Source: Rat Genome Database disease ontology annotations
Evidence codes: IAGP association of genotype and phenotype

Genes annotated directly (1):
- FDPS (farnesyl diphosphate synthase): IAGP from OMIM

Disease: Porokeratosis 9, Multiple Types
Porokeratosis is a rare skin disorder characterized by one or more annular plaques with a surrounding raised horny border that spreads centrifugally. Variants of porokeratosis have been described that differ in morphologic shapes, distribution, and clinical course. However, several families with expression of more than one variant of porokeratosis among members, and individuals expressing more than one variant, have been reported, suggesting that the distinctions among these variants may be artificial. Mutations in the FDPS gene on chromosome 1q22 have been found to cause multiple types of porokeratosis (POROK9), which have been described as disseminated superficial actinic porokeratosis (DSAP) and nonactinic disseminated superficial porokeratosis (DSP). (OMIM)
Identifier: DOID:9003076
Synonyms: FDPS-RELATED CONDITION; POROK9
Parent terms: is a porokeratosis
